Organism: Schizosaccharomyces pombe
Source: PomBase single-locus phenotype annotations

Genes whose perturbation gives this phenotype (10):
- atf1 (Atf-CREB family transcription factor Atf1): atf1-10A/I (amino_acid_mutation, Ectopic, reporter gene assay) PMID:38289024
- epe1 (Jmjc domain-containing protein Epe1): epe1delta (deletion, quantitative PCR) PMID:37279920; epe1delta (deletion, reporter gene assay) PMID:21215368
- eri1 (double-strand siRNA ribonuclease Eri1): eri1delta (deletion, cell growth assay) PMID:16797182
- hos2 (class 1 histone deacetylase Hos2): hos2delta (deletion, cell growth assay) PMID:9628926
- lsd1 (histone demethylase SWIRM1): lsd1-KK603AA (amino_acid_mutation, Not assayed or wild type, reporter gene assay) PMID:17434129; lsd1+ (wild_type, Knockdown, reporter gene assay) PMID:17434129
- lsd2 (histone demethylase SWIRM2): lsd2+ (wild_type, Knockdown, reporter gene assay) PMID:17434129; lsd2-KK-823-AA (amino_acid_mutation, Not assayed or wild type, reporter gene assay) PMID:17434129
- paf1 (RNA polymerase II-associated Paf1 complex protein): paf1delta (deletion, cell growth assay) PMID:26518661
- raf1 (CLRC ubiquitin ligase complex WD repeat subunit Raf1/Dos1): raf1+ (wild_type, Overexpression, reporter gene assay) PMID:41501458
- rsc1 (RSC complex bromodomain subunit Rsc1): rsc1delta (deletion, transcript expression level) PMID:21215368
- swi6 (heterochromatin (HP1) family chromodomain protein Swi6): swi6+ (wild_type, Overexpression, reporter gene assay) PMID:11387218

Further genes annotated to more specific terms (2):
- cdc22 (ribonucleoside reductase large subunit Cdc22)
- hal3 (thymidylate synthase)

Phenotype: increased chromatin silencing at silent mating-type cassette
A cellular process phenotype observed in the vegetative growth phase of the life cycle in which chromatin silencing at the silent mating-type cassettes is increased.
Identifier: FYPO:0004376
Synonyms: increased chromatin silencing at mating-type region heterochromatin; increased chromatin silencing at silent mating-type cassette during vegetative growth
Parent terms: is a abnormal chromatin silencing at silent mating-type cassette
Child terms with annotated genes: increased spatial extent of chromatin silencing at silent mating-type cassette (2)
